beryllium fluoride
Homo sapiens, Harmonizome dataset CTD Gene-Chemical Interactions

Link: http://ctdbase.org/detail.go?type=chem&acc=C035982
Set type: chemical
Association: gene-chemical associations by manual literature curation
Measurement: association by literature curation

Genes (8):
- ABCB1 (ATP binding cassette subfamily B member 1)
- ABCC6 (ATP binding cassette subfamily C member 6)
- ABCC8 (ATP binding cassette subfamily C member 8)
- CREB1 (cAMP responsive element binding protein 1)
- FOS (Fos proto-oncogene, AP-1 transcription factor subunit)
- MAP2K1 (mitogen-activated protein kinase kinase 1)
- MAPK3 (mitogen-activated protein kinase 3)
- MYC (MYC proto-oncogene, bHLH transcription factor)
